Organism: Homo sapiens
Source: miEAA, miRPathDB GO Biological process mature

microRNAs (11):
hsa-miR-1-3p, hsa-miR-126-3p, hsa-miR-145-5p, hsa-miR-184, hsa-miR-196b-5p, hsa-miR-203a-3p, hsa-miR-223-3p, hsa-miR-3175, hsa-miR-4720-3p, hsa-miR-4804-3p, hsa-miR-744-5p

microRNA set: negative regulation of binding
